# cranial nerve structural organization

Organism: Homo sapiens
Source: Harmonizome dataset GO Biological Process Annotations 2015
Set type: biological process

The process that contributes to the act of creating the structural organization of the cranial nerves. This process pertains to the physical shaping of a rudimentary structure. The cranial nerves are composed of twelve pairs of nerves that emanate from the nervous tissue of the hindbrain. These nerves are sensory, motor, or mixed in nature, and provide the motor and general sensory innervation of the head, neck and viscera. They mediate vision, hearing, olfaction and taste and carry the parasympathetic innervation of the autonomic ganglia that control visceral functions. (Gene Ontology, GO_0021604)

Genes (11):
EGR2, HOXA1, HOXB1, HOXB2, KCNA2, NRP1, PAX2, PLXNA3, PLXNA4, SEMA3A, SEMA3F

Link: http://amigo.geneontology.org/amigo/term/GO:0021604
